Organism: Mus musculus
Source: Gene Ontology annotations
Aspect: biological process
Evidence codes: IBA biological aspect of ancestor; IEA electronic annotation; ISO sequence orthology

Genes annotated directly (1):
- Slc17a5 (solute carrier family 17 (anion/sugar transporter), member 5): acts upstream of or within, ISO | involved in, IBA; IEA

GO term: sialic acid transport
The directed movement of sialic acid into, out of or within a cell, or between cells, by means of some agent such as a transporter or pore.
Identifier: GO:0015739
Parent terms: is a carboxylic acid transport
